Neuroblastoma cell
Homo sapiens, Harmonizome dataset TISSUES Curated Tissue Protein Expression Evidence Scores 2025

Malignant tumour cell derived from primitive ganglion cells. Mainly a tumour of childhood. Commonest sites are adrenal medulla and retroperitoneal tissue. The cells may partially differentiate into cells having the appearance of immature neurons. (BRENDA Tissue and Enzyme Source Ontology, BTO_0000931)

Link: http://purl.obolibrary.org/obo/BTO_0000931
Set type: cell type or tissue
Association: protein-tissue associations by integrating evidence from manual literature curation
Measurement: association by literature curation

Genes (188):
ELAVL4, COLEC11, ARFGAP2, FUCA1, ADM, THAP11, NXPH1, NXPH2, INSM2, IGLON5, SKIDA1, TVP23C-CDRT4, TP73, PTPRR, SHC1, ARHGDIA, SLC22A17, GZF1, NDRG2, NUSAP1, ZNF747, ARHGEF7, NME2, NME1, PSMC2,
RPL17-C18orf32, SMIM3, NES, ZNF343, SHD, SLC35B2, PARD6A, PARD6B, PARD6G, KNSTRN, HDHD2, BIRC5, DET1, CACNA1D, DICER1, BCL7B, MUSK, KHSRP, SFXN2, RITA1, VAMP2, TTC8, MARCHF11, SPATS2, BTBD7,
YIPF4, YIPF5, TUBGCP4, ALX3, RAD17, KCNQ2, STMN2, PIP4P1, ATP5MJ, TLE5, TMEM273, ARMH4, TAFA5, ASDURF, ZUP1, PPP4R3A, DMAC2, DGLUCY, PRORP, HIP1R, CNTN1, TTC7B, PRKCZ, MSX1, CALCB,
CALCA, NUBPL, PAK4, KIZ, ACOT1, ACOT4, OXR1, MTFMT, SLC9A9, PTRHD1, NGRN, ADPRM, THOC6, CYYR1, PCK2, XRN1, SLC11A2, LRR1, LSM14B, HDAC5, DCAF4, SCN11A, HNRNPC, MAB21L1, NBAS,
AUH, TEX10, TTC21B, RAD54B, CNTNAP1, HOXD8, RIMS1, ZFPL1, CACNA2D1, RAD51B, MAT2B, AARSD1, DXO, NRL, ZNF540, ZNF547, CASD1, IGSF9, INTS10, LGMN, MMAB, ACTN4, XRCC5, ATP7A, LRRN1,
MCL1, ZNF839, GOLGA8B, MARK3, EFCAB11, POMT2, NACA, DLX6, PRUNE2, POGZ, SCRIB, HAND2, NCOA7, RGS5, CALCOCO2, PHOX2B, CPLX3, GALP, UEVLD, TET2, NRG2, RPUSD4, KIF1B, WDR20, TRMT10B,
DCAF11, FAT4, CEP41, DHRS9, DNAAF2, TPPP, ZC4H2, HIRIP3, ATRAID, RAMP2, RAMP1, ITPA, DHRS4, DTNBP1, CPTP, ANXA5, PISD, MGST2, TM9SF1, DHPS, MORC2, GULP1, PODXL2, FCF1, CALCRL,
WDR77, SEC11A, UFM1, CCNK, CCNY, UBR7, ARL6IP5, PTGES3L-AARSD1, TFDP2, STARD4, PAQR4, IPO4, ZC3H14
